Organism: Homo sapiens
Source: Enrichr library BioPlex 2017
Set type: proteins that physically interact with the named protein or belong to its complex
Resource: http://bioplex.hms.harvard.edu/

Genes (18):
EZH1, EPOP, PHF1, KHDRBS2, LCOR, FBXW11, INTU, JARID2, RBM5, BTRC, RBBP4, AEBP2, AOPEP, MTF2, RBBP7, EZH2, EED, PHF19

Set: SUZ12
